CD40 Ligand
Homo sapiens, Harmonizome dataset dbGAP Gene-Trait Associations

Set type: trait
Association: gene-trait associations curated from genetic association studies
Measurement: genetic association by data aggregation from genome-wide association and other genetic association studies

Genes (19):
CASC15, IL20RA, VPS41, FAM117B, KLF3-AS1, IGL, EPB41L2, PDE7B, CPA6, MAGI1, HIF1A, ARL6IP6, PRPF40A, DACH1, SMAP1, SLC37A1, TMPRSS15, GABRB2, CNTN5
